Organism: Homo sapiens
Source: Enrichr library DisGeNET
Set type: genes associated with a disease
Resource: https://www.disgenet.org

Genes (12):
ABCD1 ATP13A2 C9orf72 GJA1 GJB1 HERC2 HSPD1 MT-TE NF1 SLC19A3 SPAST SQSTM1

Set: Paraparesis
